Organism: Mus musculus
Source: miEAA, GO Annotations indirect mature

microRNAs (1):
- mmu-miR-3076-5p

microRNA set: pentameric IgM immunoglobulin complex (GO:0071756)
